# MP:0011422 kidney medulla atrophy

Organism: Mus musculus
Source: Enrichr library MGI Mammalian Phenotype 2017
Set type: genes associated with a phenotype

Genes (9):
Vamp8 Glis2 REN Agt Slc3a1 Ace Slc4a1 Aqp2 Adamts1
